B cell, Blood, Pancreatic Cancer
Mus musculus, CellMarker 2.0

Cell Ontology: CL:0000236
Papers: Targeting pancreatic cancer by TAK-981: a SUMOylation inhibitor that activates the immune system and blocks cancer cell cycle progression in a preclinical model. Gut 2022 (PMID 35074907)
Tissue: Blood
Condition: Pancreatic Cancer

Marker genes (1):
- Cd19 (CD19 antigen): experiment (PMID 35074907)
